Winmispira thermophila DSM 6192: curated Gene Ontology annotations
Source: UniProt-GOA
Evidence codes: IDA direct assay

fructose 6-phosphate metabolic process (biological process, GO:0006002)
- pfp (Pyrophosphate--fructose 6-phosphate 1-phosphotransferase): involved in, IDA PMID:10591850

diphosphate-fructose-6-phosphate 1-phosphotransferase activity (molecular function, GO:0047334)
- pfp: enables, IDA PMID:10591850

magnesium ion binding (molecular function, GO:0000287)
- pfp: enables, IDA PMID:10591850
